Gene set: negative regulation of vulval development (GO:0040027)
Species: Caenorhabditis elegans
Database: WormEnrichr library GO Biological Process AutoRIF
Set type: genes linked to the term through PubMed papers that mention both

Genes (47):
- cul-4 (Cullin-4)
- lin-18 (Inactive tyrosine-protein kinase RYK)
- sem-4 (Spalt-like protein sem-4)
- arf-1 (ADP-ribosylation factor 1-like 2)
- sur-2 (Mediator of RNA polymerase II transcription subunit 23)
- lin-11 (Protein lin-11)
- lin-17 (Frizzled-4)
- egl-17 (uncharacterized protein)
- sem-5 (Sex muscle abnormal protein 5)
- lip-1 (Dual specificity protein phosphatase lip-1)
- fbf-1 (Fem-3 mRNA-binding factor 1)
- lag-2 (Protein lag-2)
- lin-1 (ETS domain-containing protein)
- fbf-2 (Fem-3 mRNA-binding factor 2)
- lin-29 (C2H2-type domain-containing protein;Zinc finger transcription factor lin-29)
- egl-38 (Paired box protein 5 homolog)
- hpl-2 (Chromobox protein homolog hpl-2)
- sli-1 (E3 ubiquitin-protein ligase CBL)
- lin-13 (Zinc finger protein lin-13)
- sel-2 (Putative neurobeachin homolog)
- agef-1 (SEC7 domain-containing protein)
- dpy-23 (AP-2 complex subunit mu)
- mpk-1 (Mitogen-activated protein kinase mpk-1)
- puf-8 (PUM-HD domain-containing protein)
- lin-12 (lin-12/Notch intracellular domain)
- lin-15B (Protein lin-15B)
- lin-15A (Protein lin-15A)
- lin-45 (Raf homolog serine/threonine-protein kinase)
- cdt-1 (CDT1 Geminin-binding domain-containing protein)
- gap-1 (C2 domain-containing protein;GTPase Activating Protein family;Ras GTPase-activating protein gap-1)
- cog-1 (Homeobox domain-containing protein)
- bar-1 (Beta-catenin/armadillo-related protein 1)
- ddb-1 (DNA damage-binding protein 1)
- sel-11 (E3 ubiquitin-protein ligase hrd-1)
- epc-1 (Enhancer of polycomb-like protein)
- ark-1 (Ack-related non-receptor tyrosine kinase)
- swsn-4 (SWI/SNF chromatin remodeling complex core catalytic subunit swsn-4)
- cdt-2 (WD_REPEATS_REGION domain-containing protein)
- lin-39 (Homeobox protein lin-39)
- lin-3 (EGF-like domain-containing protein;Protein lin-3)
- lig-4 (DNA ligase IV)
- cdc-42 (Cell division control protein 42 homolog)
- unc-101 (AP-1 complex subunit mu-1-I;MHD domain-containing protein)
- dpy-22 (Mediator of RNA polymerase II transcription subunit 12)
- let-23 (Receptor tyrosine-protein kinase let-23;receptor protein-tyrosine kinase)
- pax-2 (Paired box protein 2 homolog)
- let-60 (Ras protein let-60)
